Organism: Homo sapiens
Source: DGIdb

Targets (10):
- ATAD5 (ATPase family AAA domain containing 5): DTC
- ATXN2 (ataxin 2): DTC
- GLP1R (glucagon like peptide 1 receptor): DTC
- HTT (huntingtin): DTC
- IDH1 (isocitrate dehydrogenase (NADP(+)) 1): DTC
- NFE2L2 (NFE2 like bZIP transcription factor 2): DTC
- S1PR1 (sphingosine-1-phosphate receptor 1): DTC
- S1PR4 (sphingosine-1-phosphate receptor 4): DTC
- SMAD3 (SMAD family member 3): DTC
- TARDBP (TAR DNA binding protein): DTC

Compound: GNF-PF-78
